# guanyl-nucleotide exchange factor activity

Organism: Homo sapiens
Source: miEAA, miRPathDB GO Molecular function mature

microRNAs (5):
- hsa-miR-21-5p
- hsa-miR-3692-3p
- hsa-miR-424-3p
- hsa-miR-4436b-5p
- hsa-miR-93-3p
